# negative regulation of L-glutamine biosynthetic process

Organism: Mus musculus
Source: Gene Ontology annotations
Aspect: biological process
Evidence codes: IEA electronic annotation; ISO sequence orthology; ISS sequence or structural similarity

Any process that stops, prevents or reduces the frequency, rate or extent of L-glutamine biosynthesis.

Genes annotated directly (2):
- Atcay (ATCAY kinesin light chain interacting caytaxin): involved in, ISS; IEA
- Gls (glutaminase): involved in, IEA; ISO

Identifier: GO:0062133
Parent terms: is a negative regulation of small molecule metabolic process; is a regulation of L-glutamine biosynthetic process; is a negative regulation of amino acid biosynthetic process
Regulates: negatively regulates L-glutamine biosynthetic process
